Gene set: MP:0004173 abnormal intervertebral disk morphology
Species: Mus musculus
Database: Enrichr library MGI Mammalian Phenotype 2017
Set type: genes associated with a phenotype

Genes (15):
Twsg1, Enpp1, Nell1, Acan, Traf4, Ncdn, Ror2, Lasp1, Clec3b, Glg1, Ank, Glrb, Pax1, KIAA1217, Nfix
